Organism: Homo sapiens
Source: miEAA, miRPathDB GO Biological process mature

microRNAs (5):
- hsa-miR-200a-5p
- hsa-miR-15a-5p
- hsa-miR-181a-5p
- hsa-miR-103a-3p
- hsa-miR-624-3p

microRNA set: positive regulation of core promoter binding
